Phenotype: Abnormal metaphysis morphology
Species: Homo sapiens
Database: Human Phenotype Ontology gene annotations
Description: An abnormality of one or more metaphysis, i.e., of the somewhat wider portion of a long bone that is adjacent to the epiphyseal growth plate and grows during childhood.
Identifier: HP:0000944
Synonyms: Abnormality of the wide portion of a long bone
Parent terms: is a Abnormal limb bone morphology; is a Abnormal long bone morphology
Child terms with annotated genes: Dumbbell-shaped metaphyses (1); Metaphyseal widening (102); Metaphyseal cupping (21); Metaphyseal irregularity (54); Enlarged metaphyses (8); Abnormal metaphyseal vascular invasion (1); Corner fracture of metaphysis (2); Metaphyseal sclerosis (12); Metaphyseal rarefaction (1); Metaphyseal spurs (9); Abnormal metaphyseal trabeculation (26); Metaphyseal enchondromatosis (2); Abnormal lower-limb metaphysis morphology (26); Abnormal upper limb metaphysis morphology (18); Metaphyseal striations (14); Metaphyseal dysplasia (36); Dense metaphyseal bands (2); Metaphyseal chevron deformity (1); Metaphyseal undermodelling (1)

Genes with this phenotype in their diseases (95):
- CTNNB1 (catenin beta 1): Osteopathia striata-cranial sclerosis syndrome (ORPHA:2780, very frequent)
- XYLT1 (xylosyltransferase 1): Desbuquois syndrome (ORPHA:1425, very frequent)
- FGFR3 (fibroblast growth factor receptor 3): Thanatophoric dysplasia type 2 (ORPHA:93274, very frequent); Hypochondroplasia (ORPHA:429, frequent); Thanatophoric dysplasia type 1 (ORPHA:1860, very frequent)
- DYNC2I2 (dynein 2 intermediate chain 2): Jeune syndrome (ORPHA:474, frequent); Short rib-polydactyly syndrome, Verma-Naumoff type (ORPHA:93271, very frequent)
- IFT122 (intraflagellar transport 122): Cranioectodermal dysplasia (ORPHA:1515, very frequent)
- COL2A1 (collagen type II alpha 1 chain): Spondylometaphyseal dysplasia, Schmidt type (ORPHA:93316, very frequent)
- WDR35 (WD repeat domain 35): Short rib-polydactyly syndrome, Verma-Naumoff type (ORPHA:93271, very frequent); Cranioectodermal dysplasia (ORPHA:1515, very frequent)
- NSD1 (nuclear receptor binding SET domain protein 1): Weaver syndrome (ORPHA:3447, very frequent)
- KCNJ8 (potassium inwardly rectifying channel subfamily J member 8): Cantú syndrome (ORPHA:1517, very frequent)
- EZH2 (enhancer of zeste 2 polycomb repressive complex 2 subunit): Weaver syndrome (ORPHA:3447, very frequent)
- CLCN7 (Cl-/H+ antiporter 7): Autosomal recessive malignant osteopetrosis (ORPHA:667, very frequent); Albers-Schönberg osteopetrosis (ORPHA:53, very frequent)
- SNX10 (sorting nexin 10): Autosomal recessive malignant osteopetrosis (ORPHA:667, very frequent)
- IFT43 (intraflagellar transport 43): Cranioectodermal dysplasia (ORPHA:1515, very frequent)
- RAG2 (recombination activating 2): Omenn syndrome (ORPHA:39041, occasional)
- NOTCH3 (notch receptor 3): Infantile myofibromatosis (ORPHA:2591, very frequent)
- DYNC2LI1 (dynein cytoplasmic 2 light intermediate chain 1): Jeune syndrome (ORPHA:474, frequent)
- IFT140 (intraflagellar transport 140): Jeune syndrome (ORPHA:474, frequent)
- LMBR1 (limb development membrane protein 1): Isolated acheiropodia (ORPHA:931, very frequent)
- SLC26A2 (solute carrier family 26 member 2): Diastrophic dysplasia (ORPHA:628, very frequent)
- KCNE5 (potassium voltage-gated channel subfamily E regulatory subunit 5): Alport syndrome-intellectual disability-midface hypoplasia-elliptocytosis syndrome (ORPHA:86818, occasional)
- TTC21B (tetratricopeptide repeat domain 21B): Jeune syndrome (ORPHA:474, frequent)
- AMMECR1 (AMMECR nuclear protein 1): Alport syndrome-intellectual disability-midface hypoplasia-elliptocytosis syndrome (ORPHA:86818, occasional)
- WDR19 (WD repeat domain 19): Jeune syndrome (ORPHA:474, frequent); Cranioectodermal dysplasia (ORPHA:1515, very frequent)
- CCDC8 (coiled-coil domain containing 8 subunit of 3M complex): 3M syndrome (ORPHA:2616, very frequent)
- P4HB (prolyl 4-hydroxylase subunit beta): Cole-Carpenter syndrome (ORPHA:2050, very frequent)
- TNFSF11 (TNF superfamily member 11): Autosomal recessive malignant osteopetrosis (ORPHA:667, very frequent)
- MMP13 (matrix metallopeptidase 13): Metaphyseal anadysplasia (ORPHA:1040, very frequent); Metaphyseal chondrodysplasia, Spahr type (ORPHA:2501, very frequent)
- PCNT (pericentrin): Microcephalic osteodysplastic primordial dwarfism type II (ORPHA:2637, very frequent)
- PTPN11 (protein tyrosine phosphatase non-receptor type 11): Metachondromatosis (ORPHA:2499, very frequent)
- TBXAS1 (thromboxane A synthase 1): Ghosal hematodiaphyseal dysplasia (ORPHA:1802, very frequent)
- DYNC2I1 (dynein 2 intermediate chain 1): Jeune syndrome (ORPHA:474, frequent); Short rib-polydactyly syndrome, Verma-Naumoff type (ORPHA:93271, very frequent)
- IDH2 (isocitrate dehydrogenase (NADP(+)) 2): Ollier disease (ORPHA:296, very frequent)
- CHEK2 (checkpoint kinase 2): Osteosarcoma (ORPHA:668, frequent)
- PDGFRB (platelet derived growth factor receptor beta): Infantile myofibromatosis (ORPHA:2591, very frequent)
- SMAD4 (SMAD family member 4): Myhre syndrome (ORPHA:2588, frequent)
- IFT172 (intraflagellar transport 172): Jeune syndrome (ORPHA:474, frequent)
- SUZ12 (SUZ12 polycomb repressive complex 2 subunit): Weaver syndrome (ORPHA:3447, very frequent)
- INPPL1 (inositol polyphosphate phosphatase like 1): Schneckenbecken dysplasia (ORPHA:3144, very frequent); Opsismodysplasia (ORPHA:2746, very frequent)
- GPC6 (glypican 6): Autosomal recessive omodysplasia (ORPHA:93329, very frequent)
- SHOX (SHOX homeobox): Léri-Weill dyschondrosteosis (ORPHA:240, very frequent)
- LIFR (LIF receptor subunit alpha): Stüve-Wiedemann syndrome (ORPHA:3206, very frequent)
- NUDCD3 (NudC domain containing 3): Omenn syndrome (ORPHA:39041, occasional)
- ANKH (ANKH inorganic pyrophosphate transport regulator): Craniometaphyseal dysplasia (ORPHA:1522, very frequent)
- HSPG2 (heparan sulfate proteoglycan 2): Schwartz-Jampel syndrome (ORPHA:800, very frequent)
- CANT1 (calcium activated nucleotidase 1): Desbuquois syndrome (ORPHA:1425, very frequent)
- GJA1 (gap junction protein alpha 1): Craniometaphyseal dysplasia (ORPHA:1522, very frequent); Oculodentodigital dysplasia (ORPHA:2710, frequent)
- OBSL1 (obscurin like cytoskeletal adaptor 1): 3M syndrome (ORPHA:2616, very frequent)
- OSTM1 (osteoclastogenesis associated transmembrane protein 1): Autosomal recessive malignant osteopetrosis (ORPHA:667, very frequent)
- PTH1R (parathyroid hormone 1 receptor): Ollier disease (ORPHA:296, very frequent)
- MMP9 (matrix metallopeptidase 9): Metaphyseal anadysplasia (ORPHA:1040, very frequent)
- IFT80 (intraflagellar transport 80): Jeune syndrome (ORPHA:474, frequent); Short rib-polydactyly syndrome, Verma-Naumoff type (ORPHA:93271, very frequent)
- SLC29A3 (solute carrier family 29 member 3): Dysosteosclerosis (ORPHA:1782, very frequent)
- TRPV6 (transient receptor potential cation channel subfamily V member 6): Neonatal severe primary hyperparathyroidism (ORPHA:417, very frequent)
- CRTAP (cartilage associated protein): Cole-Carpenter syndrome (ORPHA:2050, very frequent)
- FBN1 (fibrillin 1): Shprintzen-Goldberg syndrome (ORPHA:2462, occasional)
- IFT52 (intraflagellar transport 52): Cranioectodermal dysplasia (ORPHA:1515, very frequent)
- TNFRSF11A (TNF receptor superfamily member 11a): Dysosteosclerosis (ORPHA:1782, very frequent)
- CSGALNACT1 (chondroitin sulfate N-acetylgalactosaminyltransferase 1): Desbuquois syndrome (ORPHA:1425, very frequent)
- ADA (adenosine deaminase): Omenn syndrome (ORPHA:39041, occasional)
- ACSL4 (acyl-CoA synthetase long chain family member 4): Alport syndrome-intellectual disability-midface hypoplasia-elliptocytosis syndrome (ORPHA:86818, occasional)
- CEP120 (centrosomal protein 120): Jeune syndrome (ORPHA:474, frequent)
- OCRL (OCRL inositol polyphosphate-5-phosphatase): Oculocerebrorenal syndrome of Lowe (ORPHA:534, occasional)
- RB1 (RB transcriptional corepressor 1): Osteosarcoma (ORPHA:668, frequent)
- PTDSS1 (phosphatidylserine synthase 1): Lenz-Majewski hyperostotic dysplasia (ORPHA:2658, very frequent)
- IL7R (interleukin 7 receptor): Omenn syndrome (ORPHA:39041, occasional)
- IL2RG (interleukin 2 receptor subunit gamma): Omenn syndrome (ORPHA:39041, occasional)
- COL11A1 (collagen type XI alpha 1 chain): Fibrochondrogenesis (ORPHA:2021, very frequent)
- SEC24D (SEC24 homolog D, COPII component): Cole-Carpenter syndrome (ORPHA:2050, very frequent)
- PDE4D (phosphodiesterase 4D): Acrodysostosis (ORPHA:950, frequent)
- VDR (vitamin D receptor): Hypocalcemic vitamin D-resistant rickets (ORPHA:93160, frequent)
- SLC39A13 (solute carrier family 39 member 13): SLC39A13-related spondylodysplastic Ehlers-Danlos syndrome (ORPHA:157965, frequent)
- TCIRG1 (T cell immune regulator 1, ATPase H+ transporting V0 subunit a3): Autosomal recessive malignant osteopetrosis (ORPHA:667, very frequent); Dysosteosclerosis (ORPHA:1782, very frequent)
- SKI (SKI proto-oncogene): Shprintzen-Goldberg syndrome (ORPHA:2462, occasional)
- FLNA (filamin A): Melnick-Needles syndrome (ORPHA:2484, very frequent)
- RAG1 (recombination activating 1): Omenn syndrome (ORPHA:39041, occasional)
- RMRP (RNA component of mitochondrial RNA processing endoribonuclease): Omenn syndrome (ORPHA:39041, occasional); Cartilage-hair hypoplasia (ORPHA:175, very frequent)
- COL11A2 (collagen type XI alpha 2 chain): Fibrochondrogenesis (ORPHA:2021, very frequent)
- PSMB10 (proteasome 20S subunit beta 10): Omenn syndrome (ORPHA:39041, occasional)
- AMER1 (APC membrane recruitment protein 1): Osteopathia striata-cranial sclerosis syndrome (ORPHA:2780, very frequent)
- ABCC9 (ATP binding cassette subfamily C member 9): Cantú syndrome (ORPHA:1517, very frequent)
- CASR (calcium sensing receptor): Neonatal severe primary hyperparathyroidism (ORPHA:417, very frequent)
- ATP7A (ATPase copper transporting alpha): Menkes disease (ORPHA:565, frequent)
- DYNC2H1 (dynein cytoplasmic 2 heavy chain 1): Jeune syndrome (ORPHA:474, frequent); Short rib-polydactyly syndrome, Verma-Naumoff type (ORPHA:93271, very frequent)
- IDH1 (isocitrate dehydrogenase (NADP(+)) 1): Ollier disease (ORPHA:296, very frequent)
- CHD7 (chromodomain helicase DNA binding protein 7): Omenn syndrome (ORPHA:39041, occasional)
- KIAA0753 (KIAA0753): Jeune syndrome (ORPHA:474, frequent)
- PRKAR1A (protein kinase cAMP-dependent type I regulatory subunit alpha): Acrodysostosis (ORPHA:950, frequent)
- CUL7 (cullin 7): 3M syndrome (ORPHA:2616, very frequent)
- RNU4ATAC (RNA, U4atac small nuclear): Microcephalic osteodysplastic primordial dwarfism types I and III (ORPHA:2636, very frequent)
- ANTXR1 (ANTXR cell adhesion molecule 1): GAPO syndrome (ORPHA:2067, frequent)
- TRIP11 (thyroid hormone receptor interactor 11): Odontochondrodysplasia (ORPHA:166272, very frequent)
- SLC35D1 (solute carrier family 35 member D1): Schneckenbecken dysplasia (ORPHA:3144, very frequent)
- DCLRE1C (DNA cross-link repair 1C): Omenn syndrome (ORPHA:39041, occasional)
- TP53 (tumor protein p53): Osteosarcoma (ORPHA:668, frequent)
- TRPV4 (transient receptor potential cation channel subfamily V member 4): Autosomal dominant brachyolmia (ORPHA:93304, occasional); Metatropic dysplasia (ORPHA:2635, very frequent)

Genes in whose patients this phenotype was looked for and not seen (1):
- ERI1 (exoribonuclease 1): Hoxha-Aliu syndrome (OMIM:620662, 0/4)

Further genes annotated to more specific terms (148):
ACAN ACD ACP5 ACVR1 AIFM1 ALG3 ALG9 ALPL ANAPC1 ARCN1 ARSB ASCC3 AXIN1 B3GALT6 B3GAT3 B4GALT7 BGN BMP1 BMPR1B BNIP1 CCN2 CCN6 CDKN1C CENPE CFAP410
CHST3 CLCN5 COG4 COL10A1 COMP CSF1R CSPP1 CTC1 CTNS CWC27 CYP27B1 CYP2R1 CYP3A4 DDR2 DDRGK1 DKC1 DLK1 DNA2 DNAJC21 DYM EED EFL1 EIF2AK3 ERCC1 EXOC6B
EXT1 EXT2 EXTL3 FAM111A FIG4 FN1 GALNS GINS3 GLB1 GNAS GNPNAT1 GNPTAB GPX4 GSC HDAC6 HNRNPH1 IARS2 IDUA KIAA0586 KIF22 LBR LONP1 LPIN2 LRP5 LRRC8C
LRRK1 MAGEL2 MAP3K7 MATN3 MEG3 MMP2 MTAP NANS NDN NEK1 NHP2 NKX3-2 NOP10 NOTCH2 NPM1 NPR2 NSMCE2 PAM16 PARN PCYT1A PEX5 PEX7 PHEX PIK3C2A PISD
PLCB3 PLEKHM1 PLOD2 POLE POLR1A POP1 PORCN PRKG2 PTBP1 QRICH1 RAB33B RAB3GAP2 RASA1 RECQL4 RMP64 RPL13 RSPRY1 RTEL1 RTL1 RUNX2 SBDS SETBP1 SFRP4 SH3PXD2B SIK3
SLC13A1 SLC17A5 SLC34A3 SNRPN SRP54 STX16 TAPT1 TERC TERT TGFB1 TINF2 TMEM165 TMEM53 TNFRSF11B TONSL TRAPPC2 TYMS UFSP2 USB1 VAC14 VPS33A WDR26 WRAP53
